urate transport
Bos taurus, Gene Ontology annotations

The directed movement of urate into, out of or within a cell, or between cells, by means of some agent such as a transporter or pore.

Identifier: GO:0015747
Synonyms: urate transmembrane transport; uric acid transport
Parent terms: is a nitrogen compound transport
Aspect: biological process
Evidence codes: IEA electronic annotation

Genes annotated directly: involved in, IEA (8):
ABCG2 SLC17A2 SLC17A3 SLC17A4 SLC22A12 SLC29A2 SLC29A3 SLC2A9
